Organism: Rattus norvegicus
Source: Gene Ontology annotations
Aspect: biological process
Evidence codes: IBA biological aspect of ancestor; IEA electronic annotation; ISO sequence orthology; ISS sequence or structural similarity

Genes annotated directly (9):
- Bbs1 (Bardet-Biedl syndrome 1): involved in, IEA; ISO
- Cfap45 (cilia and flagella associated protein 45): acts upstream of or within, ISO
- Bbs4 (Bardet-Biedl syndrome 4): involved in, IEA; ISO
- Mkks (MKKS centrosomal shuttling protein): involved in, ISO
- Gas2l2 (growth arrest-specific 2 like 2): involved in, IEA; ISO
- Ttll6 (tubulin tyrosine ligase like 6): involved in, ISO
- Cfap20 (cilia and flagella associated protein 20): involved in, ISS; ISO
- Catsper1 (cation channel, sperm associated 1): acts upstream of or within, ISO | involved in, IBA
- Bbs2 (Bardet-Biedl syndrome 2): involved in, ISO

GO term: regulation of cilium beat frequency involved in ciliary motility
Any process that modulates the frequency of cilium beating involved in ciliary motility.
Identifier: GO:0060296
Parent terms: is a regulation of cilium beat frequency; is a regulation of cilium movement involved in cell motility; is a regulation of biological quality
